GO term: homocysteine desulfhydrase activity
Species: Dictyostelium discoideum
Database: Gene Ontology annotations
Description: Catalysis of the reaction: L-homocysteine + H2O = 2-oxobutanoate + hydrogen sulfide + NH4+ + H+.
Identifier: GO:0047982
Parent terms: is a carbon-sulfur lyase activity
Aspect: molecular function
Evidence codes: IEA electronic annotation

Genes annotated directly (1):
- cysA (cystathionine gamma-lyase): enables, IEA
